Organism: Sus scrofa
Source: Gene Ontology annotations
Aspect: biological process
Evidence codes: IEA electronic annotation

Genes annotated directly (1):
- ZCCHC8 (zinc finger CCHC-type containing 8): involved in, IEA

GO term: co-transcriptional lncRNA 3' end processing, cleavage and polyadenylation pathway
Any process involved in transcription termination-coupled 3' processing of RNA polymerase II lncRNA transcripts by the 3' end cleavage and addition of a poly(A) tail.
Identifier: GO:0180034
Parent terms: is a co-transcriptional RNA 3'-end processing, cleavage and polyadenylation pathway; is a lncRNA processing
